Set: Myoclonus MP:0000243
Species: Mus musculus
Database: Enrichr library MGI Mammalian Phenotype Level 4 2024
Set type: genes associated with a phenotype
Resource: http://www.informatics.jax.org/

Genes (26):
Arx, Atxn7, Bsn, Cacna2d2, Cstb, Cit, Efhc1, Eml1, Epm2a, Gabra1, Gabrg2, Gad2, Kcna1, Kcnc2, Kcnj11, Myo5a, Neu1, Npas4, Nrp2, Plaur, Ppargc1a, Ppt1, Scn8a, Sgce, Slc7a10,
Snap25
